Factor: NCOA6 (nuclear receptor coactivator 6)
Species: Homo sapiens
Database: ChIP-Atlas target genes
Method: ChIP-seq peaks within 1 kb of the transcription start site, averaged over public experiments; at most 1,000 genes are listed

Genes ranked by mean peak score (1000):
NPAS4, SNAP29, PI4KA, PLEKHG4, HTR5A, CFDP1, XKR7, FOXJ3, UNKL, THOC1, UBE3C, XRRA1, SPCS2, ATXN2L, UBB, THRAP3, RPL9, LIAS, EOLA2, CYB5R4, FGFR4, IQSEC3, EPHA10, CELSR3, BCL6,
L1CAM, API5, MVB12A, PDE8A, RNASEH2A, UBC, ADSS1, RAB33B, FIGNL1, ORC5, PSMD14, CPLX2, INSM2, AHCYL1, SEPSECS, WDR45B, EIF4A3, MAFG, OPA3, SPACA9, AK8, TENT5B, RBM7, C11orf71, RTF2,
GLRA1, TOE1, MUTYH, USP3, ZNF862, HECTD2, CDC42, TMEM168, CTDP1, STXBP3, PNPLA8, SMYD3, NDUFB2, SMARCA5, ING3, TMEM250, HAGH, FAHD1, EOLA1, RABGEF1, MTBP, MRPL13, LZTS3, MAPK8IP2, MCIDAS,
ESCO1, MAPK1, SPOP, ZNF547, TRAPPC2B, ZYG11A, RNF32, HILPDA, DNM3, RAB10, GTF2IRD2B, HPCA, RABGAP1, COG7, DYNC2I2, SLC35A5, ATG3, IFT70B, RTL10, GNB1L, KCNC3, PLLP, VIM, ZNF571, ZNF540,
TP53BP2, HNRNPF, ZNF628, GPSM2, CLCN3, SYMPK, FOXA3, RANBP2, LRIG2, C8orf88, CYP2R1, LENG8, LDHA, GMPPB, LUC7L2, TSEN54, CASKIN2, ELL2, SH3BGRL2, SRRM2, PRMT9, MYH9, VPS37A, CNOT7, OXSR1,
GUF1, RTRAF, IFT52, UBE2Q1, CCDC63, NDC80, METTL4, G2E3, YPEL1, STUB1, PPP1R13L, ZFP36L2, CDK13, BICD2, NRBF2, CYCS, ALG14, FAM78A, MTIF3, ZNF497, RB1, SNAP25, GTF2IRD2, ARIH1, PPM1D,
PELI1, PPP1R21, BAZ1B, E2F6, MRFAP1, FAM53A, KANK3, HEYL, ZNF473, VRK3, EIF3A, CENPS-CORT, CENPS, CCS, CCDC87, LOC101928764, FKBP9, UBE2I, PGBD2, ZNF396, DECR2, PNPLA3, PAPOLA, ABCD3, SDHAF1,
ABRAXAS1, SLBP, NRTN, ZNF565, ZNF146, SBDS, METTL26, SPHK2, RPL18, MOB4, SLC44A1, PRKAR2A, TRIM33, YTHDC1, NUDT15, POMGNT2, ZNF891, ZNF10, BCAS2, AFG2B, GATM, TRIM62, RHBDD1, RPL14, CFD,
RNF34, PHF6, IKBIP, APAF1, CCDC7, LOC102724594, U2AF1, RNF19A, VAPB, TACC1, BCR, RELN, MICAL1, CAND1, FHIP1B, BBS9, SLC27A4, PAGR1, WIZ, PDP1, IBA57, KXD1, RPUSD1, CHTF18, YTHDC2,
XYLB, EXOSC10, SETX, ECPAS, MTO1, TAMM41, ACAP2, NPL, BARHL1, RTN4RL2, CCDC138, HES6, DTX2, ATL3, TMEM248, RCL1, CALR, PRRC2C, NEUROD4, UBAP2L, LTAP1, AK2, ZNF791, ZNF490, AHCYL2,
SUPT20H, CRY1, CLK2, ZNF74, ARPC1B, NF2, HNRNPU, HES3, ARL8B, ZDHHC5, RARA, NADK, FCHSD2, STAT5A, PRKD3, FOXO1, APPBP2, RUFY3, RRAD, LAPTM4B, AGFG2, ETV3, WDR33, MECR, LSR,
ERO1B, SMIM11B, SMIM11, IMPDH2, IFT70A, BAX, VPS16, PCED1A, RREB1, ZNF575, TMEM161B, CSTF1, AURKA, TXNDC9, EIF5B, C21orf91, SLC35A4, APBB3, RAB37, CCNF, BORCS6, UBR7, GON7, BMP8A, NUP107,
KIF2C, ZNF777, ELP1, ABITRAM, KLHL18, KIF9, NMI, KMT5B, DNAJC11, RNF130, PPP1R9B, ZSCAN2, CAVIN1, AMMECR1L, WRNIP1, SYNCRIP, RTBDN, ABTB2, PUS7L, PHLDA2, IRAK4, UBE2S, PPM1E, ASCC1, ANAPC16,
AHDC1, USP36, NUP214, JUND, ACVR1C, PBRM1, GNL3, RPS29, LRR1, DLK2, PCGF3, KMT2C, RGL2, TDRKH, SST, CPNE9, TES, DHX15, POLR2G, ZNF548, COG1, NUP58, ITGB1, LOC100287896, LIPT2,
ZNF264, S100A13, CHTOP, PFKL, NDUFAF6, PTGDS, NSD2, TANGO2, ARVCF, USP1, NAF1, HDAC1, RBM48, PEX1, IFT140, CRAMP1, PRAME, GINM1, USP46, TBX6, FBXW11, C5orf15, SAMD8, KLF5, CASC3,
ARK2N, BUB1B, R3HDM2, TRIM47, BAG6, DNAAF2, CEP43, C17orf58, TCF25, RAB6A, SEPTIN7, POMT1, PTGER3, GPR160, OXSM, NGLY1, SNRPG, NIBAN1, BCAR3, KIF17, ANKHD1-EIF4EBP3, ANKHD1, TENT5A, SHROOM1, DPF2,
RHBDD2, CKAP2, XKR8, CEP78, DCAF12, ZNF185, GALC, TMEM50A, SMAP2, TIPRL, MAN1B1, WDR47, MKRN2, PSMC5, FTSJ3, ZNF76, ZNF292, RAB5A, EFHB, DIABLO, STK32C, LRRC27, CUX1, BRPF1, ZNF780A,
USP39, UBE2V2, C2orf68, TTC36, TMEM25, FAM24B, CACNG3, ASF1B, VARS1, EGLN2, ACTR6, HSPA1B, MEMO1, FZD2, ACHE, SDF2L1, NARS2, PTBP3, EEF1AKMT2, SEMA3B, RTL8A, AMACR, TRIM58, BBLN, RBM3,
AMZ2, SACK1D, CTHRC1, ZBTB40, DOCK9, COX19, CCNB2, LEKR1, CCNL1, NCOA5, MVK, SNX12, NRSN2, NOL7, N4BP2, MXRA8, LZTR1, TRMT2A, RANBP1, PIGBOS1, PIGB, DENND2C, STXBP2, MAPKAPK3, EXOC6B,
CISH, GDAP1, ESYT2, MESP2, CNOT11, VHL, TCFL5, CDKN2D, PPP1R15B, NRARP, ACTR5, TMEM167B, SLC2A13, RAC3, CLTCL1, CDKN1C, MRPL36, ZSWIM9, WNT1, PDE4C, LIG1, CTNNB1, KANK1, AP5S1, MZT1,
HSPA1L, HSPA1A, BORA, CAMLG, PFKFB3, PACSIN3, CDH22, PSMA1, MAGEB1, SPAST, RTL8C, USP48, SCG3, RRBP1, RAVER1, TRMT10A, RPL5, POU3F2, POLR2J3, MTTP, LYSMD3, HNRNPA0, GPR37, CSGALNACT2, TBC1D32,
MPG, KANSL1, SOCS2, CLPB, MRPL38, SF3B6, FAM228B, GIPC1, SLC25A24, DOP1A, GORASP2, EFR3A, ZNF48, WARS2, RBKS, NOTUM, BABAM2, AFDN, IRF2BP1, SLC10A4, FRG1, KLF13, ZDHHC8, PREP, HTR7,
RPP14, HTD2, EIF1AD, BANF1, TMEM175, SLC35E2A, SLC35B4, GAK, CLPP, TBC1D2B, GGNBP2, H3-3B, PPP4R3A, ENO3, RAP2B, RAB29, FMNL3, MORC3, GAGE2C, GAGE2B, GAGE2A, PLAG1, JAG1, CHCHD7, UBE2E2,
ZNF425, ZNF398, SCN3B, MRPL54, GP1BB, GNAI2, APBA3, MRPL40, HIRA, RBSN, DNAJB12, AP3S2, TRUB2, GPR153, COQ4, RPS3, EXO1, TFEB, GEMIN4, SUPT6H, SDF2, PDP2, PBX3, RIPK1, RHPN2,
PANK2, RNF169, LHFPL5, IMMT, ASRGL1, PTPDC1, DNAJA3, NMRAL1, HMOX2, EXOC2, PAIP2, DGCR6L, ZFP90, ETNK1, ZNRF2, TSG101, ANKRD63, RANBP9, NRIP3, MYL9, CANX, LRWD1, ALKBH4, EHHADH, SNX1,
FZD1, DCTN4, ELAVL3, EIF1, DCTD, POC1A, ATRN, RNFT1, HLCS, FMC1-LUC7L2, FMC1, AAR2, UNK, ZBED5, PUS10, PEX13, FNDC3A, SNX33, SPRTN, NDUFC2-KCTD14, NDUFC2, EXOC8, ERCC6, DBP, TXLNG,
TMEM185A, CENPN, YIF1A, PPP1R2, CEP83, WDR89, MAP3K2, PPIL2, PACRGL, PAXBP1, SCN9A, PEAK1, HMG20A, NRF1, SYT7, HSDL2, CCNH, WDR74, GPT2, PSMB5, RRAS2, MFAP3, FAM114A2, TOP6BL, GNB1,
FEM1A, UVSSA, SCLT1, C4orf33, SPR, SOX12, NUP155, LHPP, RPS13, RPL22, USP47, MIDN, MARCHF5, CPEB3, NFE2L2, CCNI, INO80C, ARL2, NBN, INTS6L, SYDE2, STX6, POC5, ECE1, ROM1,
PPP1R8, LARGE2, EML3, ALKBH3, GLCCI1, CDIPT, CACYBP, THAP11, TFPT, PRPF31, WWOX, MDK, STAM2, SHKBP1, RELL2, HDAC3, DCBLD1, SYPL2, MAP7D3, EPRS1, C1QTNF5, SHB, SRSF1, C10orf88, TTBK2,
MTF1, PIK3C2B, FKBP1A, YJU2, LIMA1, MATCAP1, SPATA2L, SHCBP1, PPP1R14A, MOCOS, SUMO2, NR4A1, GRHL1, GALK1, C2orf69, HNRNPH1, FHL2, FUT4, UFD1, TP53INP1, TMEFF1, TGFB3, PDE2A, OTUD4, CDC45,
ZC3HAV1, TPM4, METTL15, KIF18A, RNF11, LOC102724560, BCL10, NSMCE3, NECAP2, SLC6A9, PCNX4, KIF1B, GLIS1, PTMA, IER5L, HINT3, ADGRL1, PPFIBP2, KSR1, KLF10, ARB2A, ERBIN, SLC35E2B, RBM34, NOMO3,
TTC23L, ATXN7L2, ZFR, TCP1, MSRB1, MRPL18, EEA1, PRKN, PACRG, SLX9, CAPN15, UBE2A, RPA2, CFAP20, NUDT3, MYDGF, VPS28, ROBO3, CEBPD, CACFD1, HELZ2, ZBTB35, REEP6, PCSK4, MAN1A2,
FNDC3B, FKBP5, ZNF184, SKIC8, AJUBA, UBN1, P2RX6, GLYR1, ARFGEF1, INO80, HEXIM1, RALBP1, DUSP10, MAP3K1, PTPRN, SEZ6L2, NCOA1, GRHPR, FNTB, FAM220A, DAXX, ASPHD1, ZNF274, WDR27, LMTK2,
C6orf120, KEAP1, FASTKD1, PRKX, PACS2, BRF1, TECPR2, PHLPP1, CINP, PRICKLE1, HIC2, CERS4, RBM15, EPAS1, AKAP8, VMAC, NFKBID, NDUFA11, CBS, TBC1D7-LOC100130357, TBC1D7, RPS3A, POGLUT2, BIVM, TUBGCP5,
RBM12B, GAL3ST4, RBL2, KAT6A, SLC45A3, MED15, DDX23, POLG, NAP1L1, DUSP5, CDKN2C, ZNF582, TTLL7, IQSEC1, GAGE7, GAGE6, GAGE5, GAGE4, GAGE12I, GAGE12F, GAGE12B, DHX40, C16orf86, ATP2A1, PNPLA6,
CD2BP2, SERPINB1, SEH1L, NUF2, EIF3E, DLAT, PSPH, HEATR3, CCT6A, ZSWIM7, TTC19, RPL13, PGF, MRPS15, FOXD3, CNOT10, CAMSAP2, DIPK2A, ZNF655, SPIDR, B3GLCT, EML4, RFX1, RAB5IF, PABPC1,
MBTPS2, CBR4, ZNF574, NFIL3, GPR157, HEXB, HYLS1, ZNF432, CDR2, ARHGEF17, SNRNP35, SGTA, PRPS2, MRPL42, HACE1, DNMT3A, HIRIP3, USP37, NOMO2, CNOT9, CARNMT1, ZNF764, RPL3, WASHC4, TMEM263,
NDUFS6, ANPEP, MCAT, LAMTOR5, CZIB, THOC3, NHERF1, LETM1, EML5, CEP135, TTC7A, TRNAU1AP, PPP6R1, MCFD2, ACBD6, PARD6A, ACD, LINC02210-CRHR1, SYN1, PBLD, LYPLAL1, HNRNPH3, PPIL1, PAQR4, CYP51A1,
NICN1, JMJD1C, AFF1, MAP2K7, TBX1, SMDT1, SBF2, RPL27, SLC17A5, MTM1, BCL2L11, SETD2, PPT2, ODF2, CPT1A, TM9SF1, MFN2, SPACA6, SMIM14, NADK2, MCM10, FGFBP3, WDR54, PCNA, MMP15,
CA13, C2orf81, SEC22C, NKTR, VGF, UBE2L3, PC, EIF2AK3, ABTB3, GGH, ANP32E, AIM2, SSBP1, PMVK, INKA1, MSTO1, SPHK1, SOCS3, SLC25A39, GATA5, THOC6, HCFC1R1, COPS4, ZNF280A, PLEC
